Organism: Homo sapiens
Source: Enrichr library Rummagene transcription factors
Set type: gene sets mined from supplementary tables of open-access papers
Resource: https://rummagene.com/

Genes (179):
FSCN1, ERBB2, CLK4, SMC3, AMFR, RPS21, THBS1, CDK19, ERCC2, CASP5, PIP5K1A, SLC25A4, BNIP3, LMO4, FLNA, XAB2, MAP3K3, PEMT, COL18A1, TRAM1, COL5A1, CDK9, EMP3, RELA, PDPK1,
PDPK2P, TRAPPC2, TIMM44, IGFBP6, UBE2N, CDK11B, HGS, NUP62, TOM1L1, COPE, TP53, PCDHGA11, NEDD9, NCK1, PSENEN, CD81, ARHGDIA, MNAT1, PURA, ANK3, FLOT2, MAPKAPK2, ENG, TRAK1, ADAM10,
TSC2, CASP4, BMP1, KATNB1, NRP2, EMCN, ATP6V0E1, ATP6V0D1, GP1BB, NUP50, GPNMB, SET, PKN1, NRCAM, GALK1, CAMK1, PSEN1, BDKRB1, FMOD, JARID2, NDUFS8, SERPINF1, UBE3A, NDUFS7, BET1,
IKBKB, QSOX1, STX16, BCCIP, MAP3K5, CLTB, USP33, VAMP2, RPL23, RGS10, ITGA2, MFN2, HSPB1, COL4A6, PCDH7, PSMC2, SRPRA, SEC22B, PMPCB, AP3D1, EHD1, RASGRP2, ARSB, CDC37, PML,
OLR1, SPOCK1, PCDHGA3, GSTT1, IL6, HAPLN1, VCAN, DGCR6L, PNKP, CASK, SIGIRR, SNX2, COPG1, FZR1, RPA1, TGFB1, FABP3, TOM1, XRCC4, CTNNAL1, MINK1, PSD3, IQGAP1, DHCR7, MAP2K2,
BST2, CDK11A, PSMA7, PKP4, TSPAN6, GNA11, ATP5F1D, ZFP36L2, TOLLIP, CPE, MYH10, DGCR6, EEA1, GRK6, SETSIP, ARAF, BCR, CC2D1A, CD44, TPP1, TCIRG1, FSTL3, MXI1, LITAF, ARF6,
PSMA1, TNIK, ALCAM, CTSD, SLC25A1, DMPK, FGF1, HILPDA, UBE4B, CDK7, PGAP6, SNAI2, EFEMP2, ADAM15, GRIK2, COL6A1, GABARAPL2, COL6A2, EPHA5, DLGAP4, LTBP4, LOXL2, MCM3AP, UBE2NL, DGUOK,
SEPTIN5, CDK10, CAV2, DNMBP

Gene set: PMC2530868-gb-2008-9-7-r111-S9.xls-AAG-AA-Unnamed 1 TEAD1
Study: PMC2530868
